Organism: Xenopus tropicalis
Source: Alliance of Genome Resources disease annotations
Evidence codes: IEA electronic annotation

Associated genes (1):
- arl6ip1 (ARL6 interacting reticulophagy regulator 1): implicated via orthology, IEA based on ARL6IP1 (Hsa), Arl6IP1 (Dme)

Disease: hereditary spastic paraplegia 61
A hereditary spastic paraplegia that has material basis in mutation in the ARL6IP1 gene on chromosome 16p12.
Identifier: DOID:0110812
Synonyms: autosomal recessive spastic paraplegia 61; autosomal recessive spastic paraplegia type 61; spastic paraplegia-61; SPG61
Parent terms: is a autosomal recessive disease; is a hereditary spastic paraplegia
